GO term: replicative senescence
Species: Xenopus laevis
Database: Gene Ontology annotations
Description: The process by which normal somatic cells reach an irreversible stage of cell cycle arrest following multiple rounds of replication; this end stage is associated with marked changes in gene expression and function. This is a natural barrier to unlimited proliferation of somatic cells, and is believed to be contolled by telomere shortening.
Identifier: GO:0090399
Parent terms: is a cell cycle process
Aspect: biological process
Evidence codes: ISS sequence or structural similarity

Genes annotated directly (1):
- romo1.L (reactive oxygen species modulator 1 L homeolog): acts upstream of or within, ISS
